Gene list: hprt
Species: Homo sapiens
Database: Harmonizome dataset GeneRIF Biological Term Annotations
Set type: biological term
Association: gene-biological term associations from literature-supported statements describing functions of genes
Measurement: association by literature curation

Genes (13):
FHIT, FOXP3, G6PD, HPRT1, MSH6, NKPD1, NOX1, POLD1, PRTFDC1, PSEN1, RAPGEF3, RAPGEF4, REV1
